TMIGD3 (Homo sapiens): relations recorded in MSigDB transcription factor motif sets

TMIGD3 has its expression controlled by GATA1; SPI1.